Disease: diabetic cataract
Species: Xenopus laevis
Database: Alliance of Genome Resources disease annotations
Description: A cataract that is characterized by loss of lens transparency secondary to hyperglycemia related to diabetes mellitus.
Identifier: DOID:13328
Parent terms: is a cataract; is a Diabetes Complications
Evidence codes: IEA electronic annotation

Associated genes (1):
- gsr.L (glutathione reductase L homeolog): marker via orthology, IEA based on GSR (Hsa)
